Organism: Homo sapiens
Source: GenCC gene-disease validity submissions

Genes (1):
- BBIP1 (BBSome interacting protein 1): limited (autosomal recessive, Ambry Genetics); limited (autosomal recessive, Labcorp Genetics (formerly Invitae)) PMID:24026985 PMID:32055034; strong (autosomal recessive, G2P) PMID:24026985; strong (autosomal recessive, PanelApp Australia) PMID:24026985 PMID:32055034

Disease: Bardet-Biedl syndrome 18
Identifier: MONDO:0014446
